# nervous system morphology variant WBPhenotype:0000604

Organism: Caenorhabditis elegans
Source: WormEnrichr library Phenotypes WormBase 2018
Set type: genes associated with a phenotype

Genes (14):
mau-2, unc-25, unc-59, unc-41, ser-7, unc-104, daf-6, unc-13, rib-1, daf-10, unc-27, vab-3, pry-1, unc-98
